Organism: Homo sapiens
Source: Harmonizome dataset HMDB Metabolites of Enzymes
Set type: metabolite
Association: protein-metabolite associations by manual literature curation
Measurement: association by literature curation

Genes (34):
- APOA1 (apolipoprotein A1)
- APOA4 (apolipoprotein A4)
- APOA5 (apolipoprotein A5)
- APOB (apolipoprotein B)
- APOC3 (apolipoprotein C3)
- APOE (apolipoprotein E)
- CD36 (CD36 molecule (CD36 blood group))
- CEL (carboxyl ester lipase)
- CES1 (carboxylesterase 1)
- CETP (cholesteryl ester transfer protein)
- CPT1A (carnitine palmitoyltransferase 1A)
- CPT1B (carnitine palmitoyltransferase 1B)
- CPT2 (carnitine palmitoyltransferase 2)
- DGAT1 (diacylglycerol O-acyltransferase 1)
- DGAT2 (diacylglycerol O-acyltransferase 2)
- LIPA (lipase A, lysosomal acid type)
- LIPC (lipase C, hepatic type)
- LIPE (lipase E, hormone sensitive type)
- LIPF (lipase F, gastric type)
- LIPG (lipase G, endothelial type)
- LPL (lipoprotein lipase)
- MGLL (monoglyceride lipase)
- MOGAT1 (monoacylglycerol O-acyltransferase 1)
- MOGAT2 (monoacylglycerol O-acyltransferase 2)
- MOGAT3 (monoacylglycerol O-acyltransferase 3)
- MTTP (microsomal triglyceride transfer protein)
- P4HB (prolyl 4-hydroxylase subunit beta)
- PLB1 (phospholipase B1)
- PNLIP (pancreatic lipase)
- PNLIPRP1 (pancreatic lipase related protein 1)
- PNLIPRP2 (pancreatic lipase related protein 2 (gene/pseudogene))
- PNPLA3 (patatin like domain 3, 1-acylglycerol-3-phosphate O-acyltransferase)
- PNPLA4 (patatin like domain 4, phospholipase and triacylglycerol lipase)
- SLC27A1 (solute carrier family 27 member 1)

Gene set: TG(14:1(9Z)/18:4(6Z,9Z,12Z,15Z)/22:4(7Z,10Z,13Z,16Z))
Link: http://www.hmdb.ca/metabolites/HMDB48290
